Nestor-Guillermo progeria syndrome
Rattus norvegicus, Rat Genome Database disease ontology annotations

A progeroid syndrome that is characterized by lipoatrophy, osteoporosis, and very severe osteolysis. Patients have no cardiovascular impairment, diabetes mellitus, or hypertriglyceridemia, but suffer profound skeletal abnormalities that affect their quality of life and that has material basis in homozygous mutation in the BANF1 gene on chromosome 11q13. Onset is after 2 years of age.

Identifier: DOID:0081334
Synonyms: NGPS; PROGERIA SYNDROME, CHILDHOOD-ONSET, WITH OSTEOLYSIS; PSCOO
Parent terms: is a autosomal recessive disease; is a progeroid syndrome; is a Progeria Syndrome, Childhood-Onset; is a Osteolysis
Evidence codes: ISO sequence orthology

Genes annotated directly (1):
- Banf1 (barrier to autointegration nuclear assembly factor 1): ISO from OMIM; ISO from ClinVar PMID:23720404
